gene expression
Schizosaccharomyces pombe, Gene Ontology annotations

The process in which a gene's sequence is converted into a mature gene product (protein or RNA). This includes the production of an RNA transcript and its processing, as well as translation and maturation for protein-coding genes.

Identifier: GO:0010467
Parent terms: is a macromolecule biosynthetic process
Child terms with annotated genes: RNA-templated transcription (1); DNA-templated transcription (266); RNA processing (508); mRNA export from nucleus (40); protein maturation (206); mitochondrial gene expression (158); protein biosynthetic process (367)
Aspect: biological process
Further genes annotated only to more specific terms: 1329
Evidence codes: IEA electronic annotation

Genes annotated directly: involved in, IEA (7):
rpm2, dcr1, spt4, SPOM_SPAC1952.06C, dis3, rrp41, elf1
